# Abnormal Retina Inner Nuclear Layer Morphology (MP:0003733)

Organism: Mus musculus
Source: Enrichr library KOMP2 Mouse Phenotypes 2022
Set type: genes associated with a phenotype
Resource: https://www.mousephenotype.org/

Genes (47):
Sox30, Klf12, Nudt5, Eif4h, Ap4e1, Atp6v1a, Emg1, Thra, Mx2, Nr1d1, Hibadh, Mboat4, Ube3b, Nup62, Dyrk1b, Tmem106b, Csk, Zscan21, Pigq, Iqsec3, Szt2, Trib2, Dcaf7, Zbtb5, Ap1ar,
Rd3, Asb8, Mdh1b, Brd4, Ginm1, Lep, Prkab1, Dazap2, Pde1c, Drc8, Rpusd2, Efcab14, Ambra1, Vps37d, Dbnl, Rnf44, Ftsj1, Bcl7b, Ctsh, Mpp2, Bmp4, Parp1
